Organism: Mus musculus
Source: Alliance of Genome Resources disease annotations
Evidence codes: IEA electronic annotation

Associated genes (1):
- Pcdh19 (protocadherin 19): implicated via orthology, IEA based on PCDH19 (Hsa)

Disease: developmental and epileptic encephalopathy 9
A developmental and epileptic encephalopathy characterized by seizure onset in infancy and mild to severe intellectual impairment in females that has material basis in heterozygous mutation in the gene encoding protocadherin-19 (PCDH19) on chromosome Xq22.
Identifier: DOID:0060848
Synonyms: convulsive disorder and mental retardation; DEE9; early infantile epileptic encephalopathy 9; early infantile female-limited epilecptic encephalopathy; EFMR; EIEE9
Parent terms: is a X-linked dominant disease; is a developmental and epileptic encephalopathy; is a intellectual disability
